# maintenance of transcriptional fidelity during transcription elongation by RNA polymerase II

Organism: Bos taurus
Source: Gene Ontology annotations
Aspect: biological process
Evidence codes: IBA biological aspect of ancestor

Suppression of the occurrence of transcriptional errors, such as substitutions and/or insertions of nucleotides that do not correctly match the template base, during the process of transcription elongation from an RNA polymerase II promoter.

Genes annotated directly (1):
- POLR2I (RNA polymerase II subunit I): involved in, IBA

Identifier: GO:0001193
Synonyms: maintenance of transcriptional fidelity during DNA-dependent transcription elongation from RNA polymerase II promoter; maintenance of transcriptional fidelity during DNA-templated transcription elongation from RNA polymerase II promoter
Parent terms: is a maintenance of transcriptional fidelity during transcription elongation; part of transcription elongation by RNA polymerase II
